Uveal diseases
Homo sapiens, Enrichr library Rare Diseases AutoRIF ARCHS4 Predictions

Set type: genes associated with a disease
Resource: https://amp.pharm.mssm.edu/geneshot/

Genes (200):
NCF2, ARHGAP31, CREG1, LAPTM5, CD274, GRAMD1A, LILRB5, APOBR, CMPK2, SOD2, PML, FCER1G, VSIG4, TYMP, STAT6, GPR132, STAB1, FOSL2, TNFRSF14, IL27, TLR8, SECTM1, FCGRT, C1QC, SIGLEC1,
PLEKHM2, SOCS3, SBNO2, CH507-9B2.1, CD163, HLA-A, LACTB, IL1RN, HCK, ADA2, PPP1R18, CD40, ACSL1, PLEKHO2, ITGAX, MSC, GRN, AQP9, ARAP1, MPEG1, NFKB2, RAB7B, STXBP2, LILRB1, C1QA,
CD68, METRNL, CEBPB, IRF5, FERMT3, MMP9, CHMP4B, VAV1, SLC43A2, OSCAR, NINJ1, MX2, TNF, SLC2A6, CCRL2, VASP, SH3BP1, NIPAL4, GBP2, BCL3, CD14, TLR2, PSAP, PTPN1, STX11,
STAT5A, IER3, SOCS1, CTSB, TCIRG1, CAPG, EHBP1L1, TYROBP, TGFB1, IL10RA, MMP19, SRC, C3AR1, HCLS1, TICAM1, SIGLEC9, LYN, CXCL3, PILRA, DHX58, AMPD3, TRAF1, CTSS, NFKBIE, LGALS9,
NCKAP1L, IRAK2, CXCL16, RNF19B, CTSZ, CYTH4, C5AR1, THEMIS2, CYTH1, SLAMF7, LCP2, LILRB2, TRIM25, CD4, PLAUR, MYO1G, PLEKHO1, MAN2B1, RPS6KA1, NFKB1, TBXAS1, SPHK1, EFHD2, LITAF, ADORA2A,
CYBB, TMEM127, OGFR, GPR84, CASP5, ADPRH, IFI30, TOM1, UNC93B1, PIK3AP1, TNFAIP8, EHD1, MOB3C, MAPKAPK2, CYBA, LILRB4, CCR1, ELL, STK40, IFIH1, DRAM1, FTL, RELB, MGAT1, FMNL1,
IL1B, GNAI2, ICAM1, IL15RA, ELF4, CHST11, TNFAIP2, PTGS2, CCR5, AOAH, TAP1, TNFRSF1B, RAPGEF1, MYO9B, SIRPA, PFKFB3, SQOR, PIK3R5, IFNGR2, HELZ2, FOLR2, RIN3, OASL, IRF7, ZC3H12A,
PRKCD, NOD2, PARP10, ACOD1, AP5B1, GMIP, ARHGEF2, ARRB2, CSF1R, LAP3, LAMP1, NPL, LILRB3, PARP12, RHOG, SPI1, TNIP1, PIM3, EMILIN2, FLVCR2, RIPK1, ABCD1, ADGRE2, CTSH, SLC15A3
